intellectual developmental disorder, autosomal dominant 43
Homo sapiens, GenCC gene-disease validity submissions

Identifier: MONDO:0014858

Genes (1):
- HIVEP2 (HIVEP zinc finger 2): strong (autosomal dominant, Illumina) PMID:10207097 PMID:16836985; strong (autosomal dominant, Labcorp Genetics (formerly Invitae)) PMID:27003583; definitive (autosomal dominant, G2P) PMID:26153216 PMID:27003583; strong (autosomal dominant, PanelApp Australia) PMID:16836985 PMID:26153216
